Organism: Homo sapiens
Source: ChEA3 tissue library, lung
Content: genes co-expressed with the factor in samples of this tissue

Co-expressed genes (300):
CTD-2554C21.2 ZNF480 ACSM2A DYNAP RP11-484L7.2 AC008072.1 IGFL4 RP5-1063M23.3 ZNF585A ABHD12B RP11-9J18.1 CCDC169 AC073333.1 HLA-L SLC22A25 CCDC148 AP002962.1 C4BPB EPPIN ZNF429 CYP46A1 PDE6A RGSL1 TECRL RPL3L
FAM47E XKR9 CRYBB2P1 STRC EYS ZNF519 REDIC1 ALG11 RP11-308D16.2 NME7 CECR7 GADL1 PATE4 UTS2B KCNB1 PACRGL RP11-74M13.4 SERPINA10 SKINT1L FAM221A ACOT11 GLIPR1L2 ZC3H11D RDH16 UGT8
TEX9 CHP2 NXNL2 TBC1D32 SULT1C5P RP11-526A4.1 EFCAB3 CFAP92 MYLK3 EFCAB6 MTRFR TPH2 RP11-307A17.2 HTRA4 ANKRD20A3P SPINK9 ZSCAN30 RP1-76C18.1 RP11-47I22.4 TMC2 TPTEP1 TUNAR OR4A14P ZNF493 CYB5R5
HTN1 ZNF670-ZNF695 GSG1 ZNF471 FBXO15 CYB5R4 HTN3 POTEC SHC4 CPN2 ERVW-1 CCDC90B SRD5A1 FAM228B UNC80 KIAA1328 FSIP2 PCDHA4 ANKRD20A19P PGM5P2 CFAP69 ZKSCAN3 TMEM192 RP11-536C10.3 RGMA
MAB21L3 RP11-153M7.3 ORC4 TMEM212 HELB PGBD2 LINC02898 CMSS1 TPTE2P2 SLCO1A2 ANKRD30BP2 SPATA6L ADAMTSL3 ZNF788P AL023806.1 LDHAL6CP INO80C RP11-749H20.3 KPNA5 RP11-646I6.3 CCDC125 RP11-402K9.1 CCDC122 SCART1 ASB3
L2HGDH STK3 CCDC30 TTC34 ZNF529 HHLA1 ZNF675 CACNB4 RP11-226E21.4 FGF13 TMEM182 MPPED2 GYG2P1 PARP15 NAPG AC004813.1 APOL4 RP5-1000K24.2 INTU SULT1B1 TCAF2 SPTLC3 RP1L1 ASPA CLN5
MIPOL1 GALR1 DPY19L2P2 LRRTM4 ZNF793 OPHN1 CAPS2 LINC00680 ANKRD20A8P AC009060.1 NQO2 FAM151B STK33 ANKLE1 ZNF37BP TBC1D8B ODF2L RP11-381O7.3 PUS7L KIR3DX1 ADH4 RP11-10O17.1 ASTN2 ELOC DELEC1
RP11-726G1.1 NOPCHAP1 FAM241A ZNF562 MED9 SERTAD4BP ZNF773 POLR1HASP RPS4XP5 CFAP54 REXO1L1P GOLGA2P11 ZNF506 RP11-203I2.2 MCF2L2 SHPRH FAM153B RP11-504P24.3 EPS15P1 B4GALNT2 ATP10B ZNF780A FGGY C12orf60 SCRN3
LRTM3 ETFB RASEF FAM135B LCLAT1 FRK RP11-15B24.5 ADAM32 MROH7 DNTTIP2 AC017081.1 AC017081.3 CCDC171 SLC14A2 DUX4L19 FOXD4L5 LCN15 OPRM1 CYSLTR1 FAM182B HERC2P8 NIBAN3 CT476828.21 CT476828.5 ATP9B
KIF6 HERC2P5 MGAT4C MYORG SLC5A12 KATNAL2 ACSM2B DDHD1 A1BG KIAA2012 RPS6KA5 TTC7B SYCP1 WTIP C4orf36 COL28A1 RP11-453N18.1 KLHL33 TSSC2 CCDC127 TTC6 OR11A1 ABCC9 GTF2IP7 ZDHHC15
DUX4L26 BLOC1S6 INSL6 WFDC11 ZNF568 WDPCP POU6F2 ZNF124 ABCA9 CES3 CYP2E1 GNRHR2 SPP2 LPA RP11-192H23.4 CCDC144A CDH8 CYP3A5 RPAP2 TBC1D29P OR7E94P C8orf34 AL136097.1 EIF4E AC156455.2
DNAH8 NOS2P3 CEP43 TMEM45A NEDD4 PTPRVP ZNF667 MYO15A BBS5 GTF2IP13 NEGR1 CDC27P1 NANOG AC008565.1 IYD TEX35 RP11-452D2.2 USP33 METTL21A C15orf40 HERC2P4 CALB1 CHMP1B2P C13orf42 CT476828.20

Transcription factor: ZNF571 (zinc finger protein 571)
